Organism: Mus musculus
Source: miEAA, GO Annotations indirect mature

microRNAs (2):
mmu-miR-124-3p mmu-miR-122-5p

microRNA set: aromatic-L-amino-acid decarboxylase activity (GO:0004058)
